GO term: protein-glucosylgalactosylhydroxylysine glucosidase activity
Species: Bos taurus
Database: Gene Ontology annotations
Description: Catalysis of the reaction: H2O + protein alpha-D-glucosyl-1,2-beta-D-galactosyl-L-hydroxylysine = protein beta-D-galactosyl-L-hydroxylysine + beta-D-glucose. The enzyme specifically hydrolyzes glucose from alpha-D-glucosyl- (1->2)-beta-D-galactosyl disaccharide units that are linked to hydroxylysine residues of collagen and collagen-like proteins.
Identifier: GO:0047402
Parent terms: is a glucosidase activity; is a catalytic activity, acting on a protein
Aspect: molecular function
Evidence codes: IEA electronic annotation

Genes annotated directly (1):
- PGGHG (protein-glucosylgalactosylhydroxylysine glucosidase): enables, IEA
